Disease: respiratory failure
Species: Xenopus laevis
Database: Alliance of Genome Resources disease annotations
Description: A lung disease characterized by inadequate gas exchange by the respiratory system.
Identifier: DOID:11162
Synonyms: acute and chronic respiratory failure; acute-on-chronic respiratory failure; Respiratory Depression; Respiratory Insufficiency; respiratory insufficiency/failure; ventilatory depression
Parent terms: is a lung disease; is a Respiration Disorders
Child terms with annotated genes: neuronal ceroid lipofuscinosis 15 (1); congenital myopathy 9A (2); congenital myopathy 17 (2); congenital myopathy 21 (2); neonatal lethal pontocerebellar hypoplasia, hypotonia, and respiratory insufficiency syndrome (2); asphyxiating thoracic dystrophy 4 (1); neonatal respiratory failure (8); adult respiratory distress syndrome (41); pulmonary edema (9); newborn respiratory distress syndrome (31); Hypoventilation (12)
Evidence codes: IEA electronic annotation

Associated genes (20):
- gc.S (group-specific component (vitamin D binding protein) S homeolog): marker via orthology, IEA based on GC (Hsa)
- il18.S (interleukin 18 gene 1 S homeolog): marker via orthology, IEA based on IL18 (Hsa)
- ccl5.L (chemokine (C-C motif) ligand 5 L homeolog): marker via orthology, IEA based on CCL5 (Hsa)
- il10.S (interleukin 10 S homeolog): implicated via orthology, IEA based on IL10 (Hsa)
- phox2b.L (paired like homeobox 2B L homeolog): implicated via orthology, IEA based on PHOX2B (Hsa)
- gstp1.L (glutathione S-transferase pi 1 L homeolog): implicated via orthology, IEA based on GSTP1 (Hsa)
- nup188.S (nucleoporin 188kDa S homeolog): implicated via orthology, IEA based on NUP188 (Hsa)
- mmp1.S (matrix metallopeptidase 1 S homeolog): implicated via orthology, IEA based on MMP1 (Hsa)
- mbl2.L (mannose binding lectin 2 L homeolog): implicated via orthology, IEA based on MBL2 (Hsa)
- ccl5.S (chemokine (C-C motif) ligand 5 S homeolog): marker via orthology, IEA based on CCL5 (Hsa)
- lep.L (leptin L homeolog): marker via orthology, IEA based on LEP (Hsa)
- lep.S (leptin S homeolog): marker via orthology, IEA based on LEP (Hsa)
- il10.L (interleukin 10 L homeolog): implicated via orthology, IEA based on IL10 (Hsa)
- mmp1.L (matrix metallopeptidase 1 L homeolog): implicated via orthology, IEA based on MMP1 (Hsa)
- phox2b.S (paired like homeobox 2B S homeolog): implicated via orthology, IEA based on PHOX2B (Hsa)
- abca3.S (ATP binding cassette subfamily A member 3 S homeolog): implicated via orthology, IEA based on ABCA3 (Hsa)
- il18.L (interleukin 18 gene 1 L homeolog): marker via orthology, IEA based on IL18 (Hsa)
- sftpb.S (surfactant, pulmonary-associated protein B S homeolog): implicated via orthology, IEA based on SFTPB (Hsa)
- abca3.L (ATP binding cassette subfamily A member 3 L homeolog): implicated via orthology, IEA based on ABCA3 (Hsa)
- sftpb.L (surfactant, pulmonary-associated protein B L homeolog): implicated via orthology, IEA based on SFTPB (Hsa)

Further genes annotated to more specific terms (88):
adcy9.L, adcy9.S, adrb2.L, adrb2.S, agt.L, agt.S, ambp.L, atad3a.L, atad3a.S, bdnf.L, bdnf.S, c3.L, c3.S, c5.L, cat.2.L, cat.2.S, cat.3.L, cat.3.S, cat.L, clcn6.L, col2a1.L, col2a1.S, cxcl8a.L, cxcl8a.S, dctn1.L,
dctn1.S, dnajb4.L, dnajb4.S, edn1.L, edn1.S, erf.L, erf.S, f3.L, f3.S, fxr1.L, fxr1.S, gls.L, gls.S, hmox1.L, hmox1.S, ighmbp2.L, il1b.L, il1b.S, lbx1.L, lbx1.S, lpcat1.S, lta.L, lta.S, mmp9.2.L, mmp9.2.S,
mmp9.S, mylk.L, mylk.S, mylkl.L, myo1h.L, myo1h.S, myod1.L, myod1.S, nkx2-1.L, nppb.L, nppb.S, npsr1.L, ralgapa1.L, ralgapa1.S, ripk3l.2.L, scnn1a.L, scnn1a.S, scnn1b.L, scnn1b.S, serpina3.L, serpine1.L, serpine1.S, sftpa1.L, sftpc.L, sftpc.S,
sod1.L, sod1.S, tardbp.L, tardbp.S, tgfb1.L, tgfb1.S, tnf.L, tnf.S, tnfrsf1a.L, tnfrsf1a.S, tnnc2.L, tnnc2.S, ttc21b.L
